Organism: Homo sapiens
Source: KEA3, Cheng.PPI library
Content: binding partners compiled by Cheng and colleagues

Interacting proteins (60):
AKT1, AKT1S1, BCL2L1, C7orf25, CDC37, CFP, CLIP1, DEPTOR, EIF3B, EIF3C, EIF3F, EIF4EBP1, FBXW7, FKBP1A, GCDH, GPHN, GSK3B, IRS1, LRPAP1, MAPKAP1, MLST8, PA2G4, PDPK1, PLD2, PPP2R2A,
PREX1, PREX2, PRKCA, PRKCD, PRR5, RAP1A, RHEB, RHEBL1, RICTOR, RPL23, RPL23A, RPL26, RPL5, RPS6, RPS6KA1, RPS6KB1, RPS6KB2, RPTOR, RRAGC, RUVBL1, RUVBL2, S100A9, SIRT1, SIRT7, SQSTM1,
STAT1, STAT3, TELO2, TERT, TP53, TRAF2, TTI1, UBQLN1, YWHAQ, YWHAZ

Kinase: MTOR (mechanistic target of rapamycin kinase)
